GO term: succinate-CoA ligase complex (ADP-forming)
Species: Caenorhabditis elegans
Database: Gene Ontology annotations
Description: A heterodimeric enzyme complex, composed of an alpha and beta chain, most usually found in (but not limited to) bacteria. Functions in the TCA cycle, hydrolyzing succinyl-CoA into succinate and CoA, thereby forming ATP.
Identifier: GO:0009361
Synonyms: succinyl-CoA synthetase, ADP-forming
Parent terms: is a succinate-CoA ligase complex
Aspect: cellular component
Evidence codes: IBA biological aspect of ancestor

Genes annotated directly (2):
- sucl-1 (Succinate--CoA ligase): part of, IBA
- sucl-2 (Succinate--CoA ligase): part of, IBA
